# 12086872-Table11b

Organism: Homo sapiens
Source: Harmonizome dataset GeneSigDB Published Gene Signatures
Set type: PubMedID
Association: gene-PubMedID associations by PubMedID of publication reporting gene signature
Measurement: association by data aggregation

Genes (32):
- AFF1 (ALF transcription elongation factor 1)
- AGAP1 (ArfGAP with GTPase domain, ankyrin repeat and PH domain 1)
- APOBEC3G (apolipoprotein B mRNA editing enzyme catalytic subunit 3G)
- BCL7A (BAF chromatin remodeling complex subunit BCL7A)
- CD34 (CD34 molecule)
- CHST2 (carbohydrate sulfotransferase 2)
- CHST7 (carbohydrate sulfotransferase 7)
- CLTC (clathrin heavy chain)
- CNR1 (cannabinoid receptor 1)
- CTNS (cystinosin, lysosomal cystine transporter)
- EHBP1 (EH domain binding protein 1)
- FCGR2A (Fc gamma receptor IIa)
- GLDC (glycine decarboxylase)
- IGF2 (insulin like growth factor 2)
- IQGAP1 (IQ motif containing GTPase activating protein 1)
- ITGA6 (integrin subunit alpha 6)
- LCP1 (lymphocyte cytosolic protein 1)
- LGR5 (leucine rich repeat containing G protein-coupled receptor 5)
- LHFPL2 (LHFPL tetraspan subfamily member 2)
- LIMK2 (LIM domain kinase 2)
- MEF2A (myocyte enhancer factor 2A)
- MPPED2 (metallophosphoesterase domain containing 2)
- PCDH9 (protocadherin 9)
- PDGFRA (platelet derived growth factor receptor alpha)
- PLTP (phospholipid transfer protein)
- PTGDR (prostaglandin D2 receptor)
- PTPRM (protein tyrosine phosphatase receptor type M)
- RXRA (retinoid X receptor alpha)
- SATB2 (SATB homeobox 2)
- SMAD7 (SMAD family member 7)
- TLE4 (TLE family member 4, transcriptional corepressor)
- TRAF3IP2 (TRAF3 interacting protein 2)

Study: PMID:12086872
Link: http://genesigdb.org/genesigdb/signaturedetail.jsp?signatureId=12086872-Table11b
